Relations of Homo sapiens MTRF1L in MSigDB transcription factor motif sets, through Pathway Commons

MTRF1L has its expression controlled by AR; LEF1; POU2F1.